schizophrenia 4
Caenorhabditis elegans, Alliance of Genome Resources disease annotations

A schizophrenia that has material basis in an autosomal dominant mutation of the PRODH gene on chromosome 22q11.21.

Identifier: DOID:0070080
Synonyms: SCHIZOPHRENIA SUSCEPTIBILITY LOCUS, CHROMOSOME 22q11-RELATED; SCZD4
Parent terms: is a autosomal dominant disease; is a schizophrenia
Evidence codes: IEA electronic annotation

Associated genes (1):
- prdh-1 (Proline dehydrogenase 1, mitochondrial): implicated via orthology, IEA based on PRODH (Hsa)
